Typhoid Fever
Homo sapiens, Harmonizome dataset DisGeNET Gene-Disease Associations

A primary bacterial infectious disease that is a communicable systemic illness, has_material_basis_in Salmonella enterica subsp enterica serovar Typhi, which is transmitted_by ingestion of food or water contaminated with the feces of an infected person. The infection has_symptom fever, has_symptom diarrhea, has_symptom prostration, has_symptom headache, has_symptom splenomegaly, has_symptom liver enlargement, has_symptom eruption of rose-colored spots, and has_symptom leukopenia. (Human Disease Ontology, DOID_13258)

Link: https://www.disgenet.org/browser/0/1/0/C0041466
Set type: disease
Association: gene-disease associations curated from genetic association studies
Measurement: genetic association by data aggregation from genome-wide association and other genetic association studies

Genes (30):
ABO ACTB CCR6 CCR9 CD38 CDK2AP1 CFTR CRP FLNA GYPA GYPB GYPE HLA-DQB1 HLA-DRB1 IL1A IL1B IL24 LRP5 LTB MYD88 PACRG PRKN RBM45 SLC11A1 TLR4
TLR5 TLR9 TNF VAC14 VDAC1
